# filamentous

Organism: Homo sapiens
Source: Harmonizome dataset GeneRIF Biological Term Annotations
Set type: biological term
Association: gene-biological term associations from literature-supported statements describing functions of genes
Measurement: association by literature curation

Genes (38):
CXCR4, VIM, EEF1A1, IFIH1, IL18, TARDBP, EZH2, RAN, DES, ITPRID2, LOC643387, MYH9, DBNL, MATN2, SNCA, MAPT, PADI1, NES, CAPG, MIR205, AR, SEPTIN6, OSBP2, DEFA5, RHOA,
TRIP10, NUTF2, ACTA1, HTT, GTF2H2, HSPA1A, SEPTIN12, DOCK8, MATN3, S100A10, PARK7, PRKCI, PADI3
